Structure: blood
Species: Danio rerio
Database: Alliance of Genome Resources curated wild-type expression
Description: A complex mixture of cells suspended in a liquid matrix that delivers nutrients to cells and removes wastes.
Identifier: ZFA:0000007
Parent terms: is a portion of organism substance; part of hematopoietic system
Child terms with annotated genes: blood plasma (12); blood cell (85)
Aspect: zebrafish anatomy

Genes expressed here (254):
- cwf19l1: (Pharyngula:Prim-5, RNA in situ); (Segmentation:20-25 somites, RNA in situ); 5 more
- pitpnaa: (Pharyngula:Prim-5, RNA in situ); (Segmentation:26+ somites, RNA in situ); 3 more
- prim1: (Segmentation:20-25 somites, RNA in situ); (Pharyngula:Prim-5, RNA in situ); 1 more
- fosab: (Pharyngula:Prim-15, RNA in situ); (Pharyngula:Prim-25, RNA in situ)
- serpina7: (Adult, mass spec) PMID:25756535
- mki67: (Segmentation:20-25 somites, RNA in situ); (Pharyngula:Prim-5, RNA in situ); 3 more
- cltca: (Pharyngula:Prim-25, RNA in situ); (Pharyngula:Prim-15, RNA in situ)
- rab5c: (Pharyngula:Prim-15, RNA in situ); (Pharyngula:Prim-25, RNA in situ)
- junba: (Hatching:Long-pec, RNA in situ); (Pharyngula:Prim-25, RNA in situ)
- shox: (Pharyngula:Prim-5, RNA in situ) PMID:21731768
- hmbsb: (Hatching:Long-pec, RNA in situ); (Segmentation:20-25 somites, RNA in situ); 8 more
- gyg1b: (Pharyngula:Prim-25, RNA in situ); (Pharyngula:Prim-15, RNA in situ)
- sult2st1: (Segmentation:20-25 somites, RNA in situ); (Pharyngula:Prim-5, RNA in situ); 1 more
- nr3c1: (Adult, RT-PCR) PMID:21887296
- sapcd2: (Pharyngula:Prim-15, RNA in situ); (Pharyngula:High-pec, RNA in situ); 8 more
- illr3: (Adult, RT-PCR) PMID:16467987
- txnrd3: (Pharyngula:Prim-15, RNA in situ); (Pharyngula:Prim-25, RNA in situ)
- blvrb: (Pharyngula:Prim-25, RNA in situ); (Segmentation:20-25 somites, RNA in situ); 5 more
- fuom: (Pharyngula:Prim-25, RNA in situ); (Pharyngula:Prim-15, RNA in situ)
- stat1a: (Adult, RT-PCR) PMID:27418527
- ipo5 (importin 5): (Segmentation:26+ somites, RNA in situ); (Segmentation:20-25 somites, RNA in situ); 1 more
- sb:cb429 (sb:cb429): (Pharyngula:Prim-15, RNA in situ); (Pharyngula:Prim-25, RNA in situ)
- hemgn: (Adult, RT-PCR) PMID:30097520
- runx1: (Pharyngula:Prim-15, RNA in situ) PMID:17108004; (Hatching:Long-pec, RNA in situ) PMID:17108004
- hdr: (Pharyngula:Prim-5, RNA in situ); (Segmentation:20-25 somites, RNA in situ); 5 more
- fgf13b: (Pharyngula:Prim-25, RNA in situ); (Pharyngula:Prim-15, RNA in situ)
- cldng (claudin g): (Segmentation:20-25 somites, RNA in situ); (Pharyngula:Prim-5, RNA in situ); 1 more
- anp32b: (Pharyngula:Prim-25, RNA in situ); (Pharyngula:Prim-15, RNA in situ)
- blf: (Pharyngula:Prim-5, RNA in situ) PMID:15890328
- irf1a: (Adult, RT-PCR) PMID:27418527
- sid4: (Pharyngula:Prim-25, RT-PCR) PMID:15936329
- nop2: (Segmentation:26+ somites, RNA in situ); (Pharyngula:Prim-5, RNA in situ); 1 more
- im:5377142: (Pharyngula:Prim-25, RNA in situ) PMID:15827125
- cd4-2.1: (Adult, RT-PCR) PMID:26083432
- ap2m1a: (Pharyngula:Prim-25, RNA in situ); (Segmentation:26+ somites, RNA in situ); 3 more
- grna: (Adult, RT-PCR) PMID:16277664; (Hatching:Long-pec, RNA in situ) PMID:16277664
- ucp2 (uncoupling protein 2): (Segmentation:26+ somites, RNA in situ); (Pharyngula:Prim-5, RNA in situ); 1 more
- stk10: (Pharyngula:Prim-15, RNA in situ); (Pharyngula:Prim-25, RNA in situ); 3 more
- hey2: (Segmentation:26+ somites, RNA in situ); (Pharyngula:Prim-5, RNA in situ); 5 more
- vap: (Pharyngula:Prim-25, RNA in situ) PMID:15827125
- xgb: (Adult, RT-PCR) PMID:27407144; (Adult, immunohistochemistry) PMID:27407144
- cela1.3: (Pharyngula:Prim-5, RNA in situ); (Pharyngula:Prim-25, RNA in situ)
- pfn1: (Pharyngula:Prim-25, RNA in situ); (Pharyngula:Prim-5, RNA in situ); 5 more
- arpc1b: (Pharyngula:High-pec, RNA in situ); (Segmentation:26+ somites, RNA in situ); 5 more
- ptger2a (prostaglandin E receptor 2a (subtype EP2)): (Hatching:Long-pec, RNA in situ) PMID:34549801
- hk2: (Segmentation:26+ somites, RNA in situ); (Segmentation:20-25 somites, RNA in situ); 1 more
- ca2: (Adult, RT-PCR) PMID:18322140
- tal1: (Pharyngula:Prim-5, RNA in situ) PMID:16166372; (Pharyngula:Prim-5, RNA in situ) PMID:21937602; 5 more
- tlr8b: (Adult, RT-PCR) PMID:14687933
- mpl: (Larval:Protruding-mouth, RNA in situ) PMID:16099879
- grnb: (Hatching:Long-pec, RNA in situ) PMID:16277664; (Adult, RT-PCR) PMID:16277664
- pcna: (Segmentation:26+ somites, RNA in situ); (Pharyngula:Prim-5, RNA in situ); 1 more
- slc25a38a: (Pharyngula:Prim-5, RNA in situ) PMID:26821380; (Pharyngula:Prim-15, RNA in situ) PMID:26821380
- itga2b: (Larval:Protruding-mouth, RNA in situ) PMID:16099879; (Larval:Day 5, RNA in situ) PMID:16099879
- atp2b1b: (Adult, RT-PCR) PMID:17915033
- tbx21: (Adult, RT-PCR) PMID:27418527
- im:7151244 (im:7151244): (Pharyngula:Prim-15, RNA in situ); (Segmentation:20-25 somites, RNA in situ); 3 more
- cygb1: (Adult, RT-PCR) PMID:26721561
- zgc:64051: (Segmentation:20-25 somites, RNA in situ); (Pharyngula:Prim-25, RNA in situ); 3 more
- nfe2: (Pharyngula:Prim-15, RNA in situ); (Pharyngula:Prim-25, RNA in situ)
- dnmt3bb.2: (Adult, RT-PCR) PMID:22450363
- yif1a: (Segmentation:20-25 somites, RNA in situ); (Pharyngula:Prim-25, RNA in situ); 3 more
- frrs1b (ferric chelate reductase 1b): (Pharyngula:Prim-5, RNA in situ); (Pharyngula:Prim-25, RNA in situ); 3 more
- ngb: (Adult, RT-PCR) PMID:27407144
- amer2: (Adult, RT-PCR) PMID:31290212
- bach1b: (Larval:Day 4, RNA in situ) PMID:26992035; (Larval:Protruding-mouth, RNA in situ) PMID:26992035
- serpina1: (Adult, mass spec) PMID:25756535
- cebpa: (Pharyngula:Prim-25, RNA in situ); (Pharyngula:Prim-15, RNA in situ)
- fech: (Segmentation:26+ somites, RNA in situ); (Pharyngula:Prim-5, RNA in situ) PMID:10985389; 6 more
- tent5c: (Pharyngula:Prim-25, RNA in situ); (Pharyngula:Prim-5, RNA in situ); 3 more
- mpx: (Adult, RT-PCR) PMID:16467987; (Pharyngula:Prim-5, RNA in situ) PMID:18243489
- nccrp1: (Pharyngula:Prim-15, RNA in situ); (Pharyngula:Prim-25, RNA in situ)
- slc12a3: (Adult, RT-PCR) PMID:19279294
- atp2b3a: (Adult, RT-PCR) PMID:17915033
- aep1: (Adult, RT-PCR) PMID:29317232
- il13: (Adult, RT-PCR) PMID:27418527
- sb:cb101: (Segmentation:26+ somites, RNA in situ); (Pharyngula:Prim-5, RNA in situ); 1 more
- slc48a1a: (Adult, RT-PCR) PMID:30248094
- cebp1: (Pharyngula:Prim-5, RNA in situ); (Segmentation:20-25 somites, RNA in situ); 5 more
- nr3c2: (Adult, RT-PCR) PMID:21887296
- dnmt3bb.3: (Adult, RT-PCR) PMID:22450363
- slc4a2b: (Segmentation:26+ somites, RNA in situ); (Pharyngula:Prim-5, RNA in situ); 1 more
- wdhd1: (Pharyngula:Prim-5, RNA in situ) PMID:38850245; (Pharyngula:Prim-25, RNA in situ) PMID:38850245
- mcmbp: (Pharyngula:Prim-5, RNA in situ); (Segmentation:20-25 somites, RNA in situ); 1 more
- im:4729603: (Pharyngula:Prim-25, RNA in situ) PMID:15827125
- arl4aa (ARF like GTPase 4Aa): (Pharyngula:Prim-15, RNA in situ); (Segmentation:26+ somites, RNA in situ); 3 more
- slc20a1a: (Pharyngula:Prim-5, RNA in situ) PMID:17953490
- slc12a10.1 (solute carrier family 12 member 10, tandem duplicate 1): (Adult, RT-PCR) PMID:19279294
- adrb2a: (Adult, RT-PCR) PMID:19540320
- hspa5: (Pharyngula:Prim-25, RNA in situ); (Pharyngula:Prim-15, RNA in situ)
- hbbe3: (Segmentation:26+ somites, RNA in situ) PMID:17369489; (Pharyngula:Prim-15, RNA in situ) PMID:15650063; 4 more
- dip2ca: (Pharyngula:Prim-5, RNA in situ)
- cox17: (Pharyngula:Prim-25, RNA in situ); (Pharyngula:Prim-5, RNA in situ); 3 more
- im:7137497: (Segmentation:20-25 somites, RNA in situ); (Pharyngula:Prim-5, RNA in situ); 1 more
- im:7137402: (Pharyngula:Prim-25, RNA in situ) PMID:15827125
- aurkb: (Pharyngula:Prim-5, RNA in situ) PMID:38850245; (Pharyngula:Prim-25, RNA in situ) PMID:38850245
- slc9a1b: (Adult, RT-PCR) PMID:17913841
- uros: (Pharyngula:Prim-15, RNA in situ); (Pharyngula:Prim-25, RNA in situ); 3 more
- dnmt3bb.1: (Segmentation:26+ somites, RNA in situ); (Segmentation:20-25 somites, RNA in situ); 1 more
- dmtn: (Pharyngula:Prim-5, RNA in situ)
- prdx2: (Hatching:Long-pec, RNA in situ); (Pharyngula:Prim-25, RNA in situ); 5 more
- illr4: (Adult, RT-PCR) PMID:16467987
- hbaa1: (Pharyngula:High-pec, RNA in situ); (Segmentation:20-25 somites, RNA in situ); 7 more
- itm2bb: (Pharyngula:Prim-25, RNA in situ); (Hatching:Long-pec, RNA in situ); 2 more
- lmo2: (Pharyngula:Prim-25, RNA in situ) PMID:15893977; (Pharyngula:Prim-5, RNA in situ) PMID:15893977
- hbbe1.1 (hemoglobin beta embryonic-1.1): (Pharyngula:Prim-5, RNA in situ) PMID:31619461; (Pharyngula:Prim-15, RNA in situ) PMID:16110529; 6 more
- kiaa0513 (KIAA0513): (Segmentation:20-25 somites, RNA in situ); (Segmentation:26+ somites, RNA in situ); 1 more
- creg1 (cellular repressor of E1A stimulated genes 1): (Pharyngula:Prim-5, RNA in situ) PMID:23072875
- fth1a: (Pharyngula:Prim-25, RNA in situ); (Hatching:Long-pec, RNA in situ); 2 more
- ipo9: (Pharyngula:Prim-5, RNA in situ); (Segmentation:20-25 somites, RNA in situ); 1 more
- snx5: (Pharyngula:Prim-15, RNA in situ); (Pharyngula:Prim-5, RNA in situ); 4 more
- dnase1l4.1: (Pharyngula:Prim-15, RNA in situ); (Pharyngula:Prim-25, RNA in situ)
- ampd3b: (Pharyngula:Prim-15, RNA in situ); (Segmentation:26+ somites, RNA in situ); 3 more
- dnmt3aa: (Adult, RT-PCR) PMID:22450363
- adrb3a: (Pharyngula:Prim-15, RNA in situ); (Pharyngula:Prim-25, RNA in situ)
- plek (pleckstrin): (Pharyngula:Prim-5, RNA in situ); (Segmentation:26+ somites, RNA in situ); 3 more
- slc8a1b: (Adult, RT-PCR) PMID:17915033
- slc4a1a (solute carrier family 4 member 1a (Diego blood group)): (Adult, RT-PCR) PMID:19672293; (Pharyngula:Prim-15, RNA in situ); 9 more
- slc8a4a: (Adult, RT-PCR) PMID:17915033
- pgm3: (Pharyngula:Prim-15, RNA in situ); (Pharyngula:Prim-25, RNA in situ)
- bhlhe40: (Pharyngula:Prim-15, RNA in situ) PMID:16678499; (Pharyngula:High-pec, RNA in situ) PMID:16678499; 1 more
- tyms: (Segmentation:20-25 somites, RNA in situ); (Segmentation:26+ somites, RNA in situ); 1 more
- bcas2: (Pharyngula:Prim-5, RNA in situ); (Segmentation:20-25 somites, RNA in situ); 1 more
- tlr4bb: (Adult, RT-PCR) PMID:14687933
- ppp1r13ba: (Segmentation:26+ somites, RNA in situ); (Segmentation:20-25 somites, RNA in situ); 1 more
- ackr5: (Segmentation:26+ somites, RNA in situ); (Pharyngula:Prim-15, RNA in situ); 3 more
- shbg: (Adult, western) PMID:18483148
- sfxn1 (sideroflexin 1): (Larval:Day 5, RNA in situ) PMID:33524530; (Larval:Day 4, RNA in situ) PMID:33524530; 3 more
- st3gal4: (Pharyngula:Prim-5, RNA in situ) PMID:23072875
- tfr1a: (Pharyngula:Prim-25, RNA in situ) PMID:15563524
- slc11a2 (solute carrier family 11 member 2): (Pharyngula:Prim-25, RNA in situ); (Pharyngula:Prim-5, RNA in situ); 3 more
- lrrc15 (leucine rich repeat containing 15): (Pharyngula:Prim-5, RNA in situ) PMID:23072875
- plekhh1: (Pharyngula:Prim-15, RNA in situ); (Pharyngula:Prim-25, RNA in situ)
- pigq: (Segmentation:26+ somites, RNA in situ); (Pharyngula:Prim-5, RNA in situ); 1 more
- epb41b (erythrocyte membrane protein band 4.1b): (Adult, RT-PCR) PMID:20887560
- rpf2: (Segmentation:26+ somites, RNA in situ); (Pharyngula:Prim-5, RNA in situ); 1 more
- arf4a: (Pharyngula:Prim-5, RNA in situ) PMID:23072875
- rnaseh2b: (Pharyngula:Prim-5, RNA in situ); (Segmentation:26+ somites, RNA in situ); 1 more
- cd4-2.2: (Adult, RT-PCR) PMID:26083432
- ctss2.2: (Pharyngula:High-pec, RNA in situ); (Pharyngula:Prim-15, RNA in situ); 5 more
- zfp36l1a: (Segmentation:26+ somites, RNA in situ); (Segmentation:20-25 somites, RNA in situ); 1 more
- selenoj: (Pharyngula:Prim-25, RNA in situ) PMID:16260744
- dab1b: (Adult, RT-PCR) PMID:19931637
- alad: (Segmentation:20-25 somites, RNA in situ); (Segmentation:26+ somites, RNA in situ); 3 more
- stat6: (Adult, RT-PCR) PMID:27418527
- elovl5: (Pharyngula:Prim-15, RNA in situ); (Pharyngula:Prim-25, RNA in situ)
- tlr9: (Adult, RT-PCR) PMID:14687933
- glula: (Segmentation:20-25 somites, RNA in situ); (Pharyngula:Prim-25, RNA in situ); 2 more
- prdx3: (Segmentation:20-25 somites, RNA in situ); (Pharyngula:Prim-5, RNA in situ); 3 more
- cyp46a1.2: (Pharyngula:Prim-5, RNA in situ); (Segmentation:20-25 somites, RNA in situ); 1 more
- cpa5: (Hatching:Long-pec, RNA in situ); (Pharyngula:Prim-15, RNA in situ); 2 more
- cpox: (Pharyngula:Prim-15, RNA in situ); (Segmentation:26+ somites, RNA in situ); 4 more
- atp5if1a: (Adult, RT-PCR) PMID:23135403
- alas2: (Segmentation:26+ somites, RNA in situ); (Pharyngula:High-pec, RNA in situ); 7 more
- ctsba: (Pharyngula:Prim-15, RNA in situ); (Segmentation:26+ somites, RNA in situ); 3 more
- znfl2a (zinc finger-like gene 2a): (Larval:Day 5, RNA in situ); (Pharyngula:Prim-25, RNA in situ); 4 more
- hbae3: (Pharyngula:Prim-5, RNA in situ); (Pharyngula:Prim-5, RNA in situ) PMID:31619461; 6 more
- cotl1: (Segmentation:26+ somites, RNA in situ); (Segmentation:20-25 somites, RNA in situ); 5 more
- rsad2: (Adult, RT-PCR) PMID:36309322
- selenot1a: (Pharyngula:Prim-15, RNA in situ); (Pharyngula:Prim-25, RNA in situ)
- hbae1.1: (Larval:Protruding-mouth, RNA in situ); (Pharyngula:Prim-5, RNA in situ); 9 more
- klf1: (Pharyngula:Prim-25, RNA in situ); (Pharyngula:Prim-15, RNA in situ)
- ivns1abpb: (Pharyngula:Prim-25, RNA in situ) PMID:38850245; (Pharyngula:Prim-5, RNA in situ) PMID:38850245
- tlr8a: (Adult, RT-PCR) PMID:14687933
- papss2b: (Pharyngula:Prim-5, RNA in situ); (Segmentation:26+ somites, RNA in situ); 5 more
- atp6v0ca: (Segmentation:20-25 somites, RNA in situ); (Pharyngula:Prim-25, RNA in situ); 3 more
- slc25a38b: (Pharyngula:Prim-15, RNA in situ) PMID:26821380; (Pharyngula:Prim-5, RNA in situ) PMID:26821380
- ccnd1: (Segmentation:20-25 somites, RNA in situ); (Pharyngula:Prim-5, RNA in situ); 1 more
- ifng1 (interferon gamma 1): (Adult, RT-PCR) PMID:27418527
- tlr3: (Adult, RT-PCR) PMID:14687933
- fbxo5: (Pharyngula:Prim-5, RNA in situ); (Segmentation:26+ somites, RNA in situ); 1 more
- gata1a: (Hatching:Long-pec, RNA in situ) PMID:15650063; (Hatching:Long-pec, RNA in situ) PMID:16483317; 13 more
- snx8a: (Pharyngula:Prim-5, RNA in situ) PMID:23072875
- mafb: (Adult, RT-PCR) PMID:27418527
- adora2aa: (Hatching:Long-pec, RNA in situ) PMID:19070682; (Pharyngula:Prim-25, RNA in situ) PMID:19070682
- tlr4ba: (Adult, RT-PCR) PMID:14687933
- mybl1: (Segmentation:26+ somites, RNA in situ); (Pharyngula:Prim-5, RNA in situ); 1 more
- apoa1b: (Adult, mass spec) PMID:25756535
- atp5if1b: (Adult, RT-PCR) PMID:23135403
- acss1: (Segmentation:26+ somites, RNA in situ); (Pharyngula:Prim-5, RNA in situ); 1 more
- amer3: (Adult, RT-PCR) PMID:31290212
- tbx16l: (Pharyngula:Prim-5, RNA in situ); (Segmentation:26+ somites, RNA in situ); 1 more
- zgc:66433: (Pharyngula:Prim-5, RNA in situ); (Segmentation:20-25 somites, RNA in situ); 3 more
- im:7152557: (Pharyngula:Prim-25, RNA in situ); (Pharyngula:Prim-15, RNA in situ); 3 more
- ak3: (Pharyngula:Prim-5, RNA in situ); (Segmentation:26+ somites, RNA in situ); 1 more
- crlf3: (Segmentation:26+ somites, RNA in situ); (Segmentation:20-25 somites, RNA in situ); 1 more
- adka: (Pharyngula:Prim-5, RNA in situ); (Segmentation:20-25 somites, RNA in situ); 1 more
- abat: (Pharyngula:Prim-5, RNA in situ); (Segmentation:20-25 somites, RNA in situ); 1 more
- sall4: (Pharyngula:Prim-5, RNA in situ) PMID:38850245; (Pharyngula:Prim-25, RNA in situ) PMID:38850245
- lmna: (Adult, RT-PCR) PMID:21479207
- ba1l: (Segmentation:26+ somites, RNA in situ); (Pharyngula:Prim-25, RNA in situ); 3 more
- ireb2: (Segmentation:26+ somites, RNA in situ) PMID:16110529
- slc2a3a: (Hatching:Long-pec, RNA in situ) PMID:25347788
- mcm3: (Segmentation:20-25 somites, RNA in situ); (Pharyngula:Prim-5, RNA in situ); 3 more
- hpxa: (Adult, mass spec) PMID:25756535
- cd4-1: (Adult, RT-PCR) PMID:26083432; (Adult, western) PMID:26083432
- cahz: (Pharyngula:Prim-15, RNA in situ); (Pharyngula:Prim-25, RNA in situ); 8 more
- aco1 (aconitase 1, soluble): (Segmentation:26+ somites, RNA in situ) PMID:16110529
- canx: (Adult, RT-PCR) PMID:23873374
- cybb: (Segmentation:26+ somites, RNA in situ); (Segmentation:20-25 somites, RNA in situ); 1 more
- gata3: (Adult, RT-PCR) PMID:27418527
- eng: (Adult, RT-PCR) PMID:31064821
- samsn1a: (Pharyngula:Prim-5, RNA in situ) PMID:16999953
- mbnl1 (muscleblind-like splicing regulator 1): (Pharyngula:Prim-5, RNA in situ) PMID:23072875
- atp2b1a: (Adult, RT-PCR) PMID:17915033
- snx9a (sorting nexin 9a): (Pharyngula:Prim-5, RNA in situ) PMID:23072875
- castor2: (Segmentation:26+ somites, RNA in situ); (Segmentation:20-25 somites, RNA in situ); 1 more
- illr1: (Adult, RT-PCR) PMID:16467987
- klf17: (Pharyngula:Prim-5, RNA in situ); (Hatching:Long-pec, RNA in situ) PMID:16483317; 4 more
- atp2b4: (Adult, RT-PCR) PMID:17915033
- mdm2: (Pharyngula:Prim-15, RNA in situ); (Pharyngula:Prim-25, RNA in situ); 3 more
- slc38a5a: (Pharyngula:Prim-5, RNA in situ) PMID:23072875
- cd59a: (Pharyngula:Prim-5, RNA in situ) PMID:16999953
- prkcda: (Segmentation:20-25 somites, RNA in situ); (Segmentation:26+ somites, RNA in situ); 3 more
- nutf2l: (Segmentation:20-25 somites, RNA in situ); (Pharyngula:Prim-5, RNA in situ); 1 more
- ikzf1: (Pharyngula:Prim-25, RNA in situ); (Pharyngula:Prim-5, RNA in situ) PMID:15644413; 2 more
- tlr18: (Adult, RT-PCR) PMID:14687933
- ncoa4: (Segmentation:26+ somites, RNA in situ); (Segmentation:20-25 somites, RNA in situ); 1 more
- znf804a: (Pharyngula:Prim-5, RNA in situ) PMID:38850245; (Pharyngula:Prim-25, RNA in situ) PMID:38850245
- slc9a8: (Adult, RT-PCR) PMID:17913841
- lcp1: (Pharyngula:Prim-5, RNA in situ) PMID:17761518
- il10: (Adult, RT-PCR) PMID:27418527
- spout1: (Segmentation:20-25 somites, RNA in situ); (Pharyngula:Prim-5, RNA in situ); 1 more
- b3gnt3.4: (Pharyngula:Prim-5, RNA in situ) PMID:23072875
- dnmt3ab: (Adult, RT-PCR) PMID:22450363
- tlr7: (Larval:Protruding-mouth, RNA in situ) PMID:29561265; (Adult, RT-PCR) PMID:14687933
- atp6v1d: (Segmentation:26+ somites, RNA in situ); (Pharyngula:Prim-5, RNA in situ); 1 more
- clic2: (Pharyngula:Prim-5, RNA in situ); (Pharyngula:Prim-5, RNA in situ) PMID:16999953; 4 more
- tspo: (Segmentation:26+ somites, RNA in situ); (Pharyngula:Prim-25, RNA in situ); 6 more
- nr4a2b: (Pharyngula:Prim-5, RNA in situ); (Segmentation:20-25 somites, RNA in situ); 1 more
- ctsz (cathepsin Z): (Segmentation:20-25 somites, RNA in situ); (Segmentation:26+ somites, RNA in situ); 1 more
- psap: (Pharyngula:High-pec, RNA in situ); (Pharyngula:Prim-25, RNA in situ); 5 more
- clgn: (Segmentation:20-25 somites, RNA in situ); (Segmentation:26+ somites, RNA in situ); 3 more
- urod: (Pharyngula:Prim-5, RNA in situ); (Pharyngula:Prim-25, RNA in situ)
- nt5c2l1: (Hatching:Long-pec, RNA in situ); (Segmentation:20-25 somites, RNA in situ); 5 more
- rhd: (Segmentation:20-25 somites, RNA in situ); (Pharyngula:Prim-5, RNA in situ); 1 more
- drl: (Pharyngula:Prim-5, RNA in situ)
- rhag (Rh associated glycoprotein): (Pharyngula:Prim-25, RNA in situ); (Pharyngula:Prim-15, RNA in situ)
- fam76b: (Adult, RT-PCR) PMID:37838209
- baiap2l2a: (Pharyngula:Prim-25, RNA in situ); (Pharyngula:Prim-15, RNA in situ); 5 more
- nmt1b: (Pharyngula:Prim-5, RNA in situ) PMID:23072875
- hbbe2: (Hatching:Long-pec, RNA in situ) PMID:16483317
- atp2b2: (Adult, RT-PCR) PMID:17915033
- elovl1b: (Pharyngula:Prim-5, RNA in situ); (Segmentation:20-25 somites, RNA in situ); 1 more
- mybl2b: (Pharyngula:Prim-5, RNA in situ) PMID:38850245; (Pharyngula:Prim-25, RNA in situ) PMID:38850245
- tmem231: (Segmentation:26+ somites, RNA in situ); (Hatching:Long-pec, RNA in situ); 5 more
- sb:eu768: (Pharyngula:Prim-25, RNA in situ); (Segmentation:26+ somites, RNA in situ); 6 more
- yars1: (Pharyngula:Prim-5, RNA in situ); (Segmentation:20-25 somites, RNA in situ); 1 more
- ctssl: (Segmentation:26+ somites, RNA in situ); (Pharyngula:Prim-5, RNA in situ); 5 more
- ctsla: (Segmentation:26+ somites, RNA in situ); (Pharyngula:Prim-5, RNA in situ); 1 more
- hmox1a: (Hatching:Long-pec, RNA in situ); (Hatching:Long-pec, RNA in situ) PMID:25347788; 6 more
- spi1b: (Pharyngula:Prim-5, RNA in situ); (Pharyngula:Prim-15, RNA in situ); 3 more
- slc10a4: (Pharyngula:Prim-5, RNA in situ); (Pharyngula:High-pec, RNA in situ); 6 more
- slc48a1b (solute carrier family 48 member 1b): (Adult, RT-PCR) PMID:30248094

Further genes annotated to more specific terms (68):
krcp, epor, f2rl1.1, fli1, oxt, eif4e1b, vegfc, tfr2, snx3, unc119a1, ctps1b, hamp, tgfb1b, ins, dipk2b, glipr2, ccl25b, f2r, tfr1b, acp5a, piezo1, wasa, f9a, blvra, her4.2,
fgg, slc43a3a, kdrl, aqp1a.1, trim2a, slc25a37, wasb, p2ry12, f2r2.2, fga, bco2l, gpr34l, il6, slc29a1b, acer2, smchd1, zfpm1, vwf, adamts13, fgb, glcci1a, plac8l1, mtfr1, sgk2a, hif1ab,
gypc, jak2a, ppox, cp, tmem205, tmem88a, reps2, apoeb, mtfr2, igf1, myb, mir144, f7, inka1b, hbba1, slc25a39, f2rl1.2, prcp
